Organism: Homo sapiens
Source: Enrichr library GWAS Catalog 2025
Set type: genes mapped to variants associated with a trait
Resource: https://www.ebi.ac.uk/gwas

Genes (15):
KIF16B, CTIF, SLC6A6, ZNF254, POU3F3, TRIM49, RYR2, OSCAR, COL1A1, CACNA2D1, ZNF670, DKK3, HRH4, TTLL7, GHR

Gene set: RESPONSE TO TAXANE TREATMENT (DOCETAXEL)
